hereditary spastic paraplegia 5A
Rattus norvegicus, Rat Genome Database disease ontology annotations

A hereditary spastic paraplegia that is characterized by progressive muscle weakness and paraplegia and has material basis in mutation in the CYP7B1 gene on chromosome 8q12.

Identifier: DOID:0110810
Synonyms: autosomal recessive spastic paraplegia 5A; autosomal recessive spastic paraplegia type 5A; SPG5A
Parent terms: is a autosomal recessive disease; is a hereditary spastic paraplegia
Evidence codes: ISO sequence orthology

Genes annotated directly (5):
- Aldh18a1 (aldehyde dehydrogenase 18 family, member A1): ISO from ClinVar PMID:25741868
- C1h19orf12 (similar to human chromosome 19 open reading frame 12): ISO from ClinVar PMID:25741868
- Cyp7b1 (cytochrome P450 family 7 subfamily B member 1): ISO from OMIM; ISO from ClinVar PMID:15007371
- Mcoln1 (mucolipin TRP cation channel 1): ISO from ClinVar PMID:25741868
- Reep2 (receptor accessory protein 2): ISO from ClinVar PMID:28492532
